Organism: Homo sapiens
Source: miEAA, GO Annotations indirect mature

microRNAs (283):
hsa-miR-484 hsa-miR-497-5p hsa-miR-1224-3p hsa-miR-125a-5p hsa-miR-27a-3p hsa-miR-320a-3p hsa-miR-298 hsa-miR-302c-3p hsa-miR-5572 hsa-miR-658 hsa-miR-10a-5p hsa-miR-6857-5p hsa-miR-16-5p hsa-miR-520h hsa-miR-6870-5p hsa-miR-520a-3p hsa-miR-195-5p hsa-miR-3150a-3p hsa-miR-101-3p hsa-miR-4665-5p hsa-miR-6072 hsa-miR-8485 hsa-miR-7-1-3p hsa-miR-509-3-5p hsa-miR-640
hsa-miR-455-3p hsa-miR-512-3p hsa-miR-873-3p hsa-miR-5089-5p hsa-miR-619-5p hsa-miR-7156-3p hsa-miR-4260 hsa-miR-15a-5p hsa-miR-6788-5p hsa-miR-320c hsa-miR-4418 hsa-miR-501-3p hsa-miR-520b-3p hsa-miR-1275 hsa-miR-510-5p hsa-miR-205-3p hsa-miR-367-5p hsa-miR-3714 hsa-miR-106b-5p hsa-miR-6813-3p hsa-miR-4305 hsa-miR-548n hsa-miR-613 hsa-miR-4472 hsa-miR-140-5p
hsa-miR-6878-5p hsa-miR-4524b-5p hsa-miR-6840-3p hsa-miR-517-5p hsa-miR-6128 hsa-miR-1915-3p hsa-miR-874-3p hsa-miR-17-5p hsa-miR-1827 hsa-miR-1260b hsa-let-7c-5p hsa-miR-212-5p hsa-miR-4477a hsa-miR-2392 hsa-miR-4652-3p hsa-miR-548am-3p hsa-miR-6502-5p hsa-miR-30c-2-3p hsa-miR-6891-3p hsa-miR-6870-3p hsa-miR-92a-3p hsa-miR-4747-5p hsa-miR-199b-5p hsa-miR-548bb-3p hsa-miR-503-5p
hsa-miR-192-5p hsa-miR-199a-5p hsa-miR-186-3p hsa-miR-377-5p hsa-miR-5698 hsa-miR-135b-3p hsa-miR-20b-5p hsa-miR-370-3p hsa-miR-423-3p hsa-miR-7111-5p hsa-miR-6810-5p hsa-miR-127-5p hsa-miR-302d-3p hsa-miR-539-5p hsa-miR-6742-5p hsa-miR-4733-5p hsa-miR-5680 hsa-miR-3065-5p hsa-miR-125b-1-3p hsa-miR-619-3p hsa-miR-215-5p hsa-miR-320b hsa-miR-4320 hsa-miR-4679 hsa-miR-9-3p
hsa-miR-6731-5p hsa-miR-24-3p hsa-miR-6790-3p hsa-miR-491-5p hsa-miR-362-3p hsa-miR-4429 hsa-miR-6838-5p hsa-miR-126-5p hsa-miR-605-3p hsa-miR-499b-5p hsa-miR-645 hsa-miR-3680-3p hsa-miR-603 hsa-miR-5010-5p hsa-miR-216b-3p hsa-miR-3622a-3p hsa-miR-3936 hsa-miR-4677-3p hsa-miR-4726-3p hsa-miR-31-3p hsa-miR-8085 hsa-miR-4790-3p hsa-miR-548ah-5p hsa-miR-30e-3p hsa-let-7e-5p
hsa-miR-4447 hsa-miR-548j-3p hsa-miR-3125 hsa-miR-6822-3p hsa-miR-33b-5p hsa-miR-4302 hsa-miR-190a-3p hsa-miR-410-3p hsa-miR-30d-3p hsa-miR-138-2-3p hsa-miR-1207-3p hsa-miR-302f hsa-miR-4271 hsa-miR-6775-5p hsa-miR-4524a-5p hsa-miR-4272 hsa-miR-7851-3p hsa-miR-548ae-3p hsa-miR-520d-3p hsa-miR-548x-3p hsa-miR-6787-3p hsa-miR-526b-3p hsa-miR-126-3p hsa-miR-6878-3p hsa-miR-302b-3p
hsa-miR-4768-3p hsa-miR-324-5p hsa-miR-548h-3p hsa-miR-4700-5p hsa-miR-3163 hsa-miR-219b-3p hsa-miR-25-5p hsa-miR-29b-3p hsa-miR-6744-3p hsa-miR-1185-5p hsa-miR-106b-3p hsa-miR-744-5p hsa-miR-6859-5p hsa-miR-3140-3p hsa-miR-7843-3p hsa-miR-7-2-3p hsa-miR-548l hsa-miR-1-3p hsa-miR-512-5p hsa-miR-142-5p hsa-miR-7159-5p hsa-miR-373-3p hsa-miR-4725-3p hsa-miR-155-5p hsa-miR-132-3p
hsa-miR-6721-5p hsa-miR-1910-3p hsa-miR-5090 hsa-miR-320d hsa-miR-200c-3p hsa-miR-6741-3p hsa-miR-3678-3p hsa-miR-186-5p hsa-miR-6808-5p hsa-miR-3151-5p hsa-miR-625-5p hsa-miR-3182 hsa-miR-6871-5p hsa-miR-421 hsa-miR-6814-5p hsa-miR-6501-3p hsa-miR-664b-5p hsa-miR-4781-5p hsa-miR-1267 hsa-miR-6780b-5p hsa-miR-1306-5p hsa-miR-1304-3p hsa-miR-106a-5p hsa-miR-3916 hsa-miR-335-5p
hsa-miR-583 hsa-miR-424-5p hsa-miR-3192-5p hsa-miR-1273h-3p hsa-miR-548z hsa-miR-6796-5p hsa-miR-520g-3p hsa-miR-4757-5p hsa-miR-940 hsa-miR-95-5p hsa-miR-6086 hsa-miR-3679-5p hsa-miR-4525 hsa-miR-4649-3p hsa-miR-15b-5p hsa-miR-486-3p hsa-miR-519d-3p hsa-miR-4523 hsa-miR-6818-5p hsa-miR-6890-3p hsa-miR-4796-3p hsa-miR-296-5p hsa-miR-3609 hsa-miR-20a-5p hsa-miR-6821-3p
hsa-miR-6764-5p hsa-miR-580-5p hsa-miR-6511a-5p hsa-miR-5196-5p hsa-miR-3605-5p hsa-miR-548d-3p hsa-miR-502-3p hsa-miR-548aq-3p hsa-miR-30c-1-3p hsa-miR-5187-5p hsa-miR-6893-3p hsa-miR-1184 hsa-miR-4463 hsa-miR-4723-5p hsa-miR-1255b-5p hsa-miR-509-5p hsa-miR-646 hsa-miR-6506-5p hsa-miR-4284 hsa-miR-3622b-3p hsa-miR-6763-5p hsa-miR-505-3p hsa-miR-10b-5p hsa-miR-6516-5p hsa-miR-548c-3p
hsa-miR-33a-5p hsa-miR-3941 hsa-miR-520e-3p hsa-miR-1257 hsa-miR-329-3p hsa-miR-6765-3p hsa-miR-6499-3p hsa-miR-6893-5p hsa-miR-1255a hsa-miR-206 hsa-miR-5589-5p hsa-miR-2110 hsa-miR-548aj-3p hsa-miR-873-5p hsa-miR-4778-5p hsa-miR-4487 hsa-miR-129-1-3p hsa-miR-450a-2-3p hsa-miR-30a-3p hsa-miR-372-3p hsa-miR-5590-3p hsa-miR-520c-3p hsa-miR-1301-5p hsa-miR-200b-3p hsa-miR-5582-3p
hsa-miR-574-3p hsa-miR-4722-5p hsa-miR-4731-5p hsa-miR-302a-3p hsa-miR-548ac hsa-miR-548ah-3p hsa-miR-93-5p hsa-miR-302e

microRNA set: negative regulation of cell motility (GO:2000146)
